GO term: sphingolipid binding
Species: Pseudomonas aeruginosa PAO1
Database: Gene Ontology annotations
Description: Binding to a sphingolipid, a class of lipids containing the long-chain amine diol sphingosine or a closely related base (a sphingoid).
Identifier: GO:0046625
Parent terms: is a lipid binding
Aspect: molecular function
Evidence codes: IDA direct assay

Genes annotated directly (1):
- PA5324 (transcriptional regulator): enables, IDA PMID:24465209
